INSL3
Homo sapiens, Harmonizome dataset Guide to Pharmacology Protein Ligands of Receptors

insulin-like 3 (Leydig cell). This gene encodes a member of the insulin-like hormone superfamily. The encoded protein is mainly produced in gonadal tissues. Studies of the mouse counterpart suggest that this gene may be involved in the development of urogenital tract and female fertility. This protein may also act as a hormone to regulate growth and differentiation of gubernaculum, and thus mediating intra-abdominal testicular descent. Mutations in this gene may lead to cryptorchidism. Alternate splicing results in multiple transcript variants. [provided by RefSeq, May 2012] (NCBI Entrez Gene Database, 3640)

Link: http://www.guidetopharmacology.org/GRAC/LigandDisplayForward?ligandId=3640
Set type: ligand (protein)
Association: receptor-ligand (protein) associations by expert curation
Measurement: association by literature curation

Genes (1):
RXFP2
